ZNF670 (zinc finger protein 670)
Homo sapiens, ChEA3 tissue library, lymphatic

Content: genes co-expressed with the factor in samples of this tissue

Co-expressed genes (300):
NUDCD1, ARMC1, ZMPSTE24, MOSPD1, SLC16A1, RP11-686D22.7, ARL6, RP11-479F13.1, FANCM, LRRC43, RP13-39P12.2, LYPLA1, EIF4BP8, DUX4L46, DHH, RP11-504G3.4, GET1, RP3-445O10.1, IGLVIVOR22-2, CAP1P2, PIR, ARL6IP1, LONRF3, RP3-472M2.2, FAM174A,
HSPE1P8, TSN, TMEM101, GRPEL2, C8orf44-SGK3, RBM45, ZNF749, TXNDC9, POLE2, AC254952.1, PMS2P2, CTD-2515H24.1, BZW1P2, PCGF6, RP11-521C20.1, PSMD1, DDX52, AKR1E2, ATG5, GTF2E1, RPL23AP36, AC078899.1, TMED2, SUPT4H1P1, RP11-305L7.5,
DCLRE1A, AC004076.9, ANKRD13C, TCP1, DOLK, KRT18P3, DPRXP5, PIGFP1, BZW1, C1GALT1C1, CDC25C, RP3-354N19.3, NUDT15, RP11-751K21.1, PPIHP1, NF1P7, STARD3NL, CDC23, RP5-854E16.2, PWP1, MMADHC, AP1AR, RP11-686D22.3, RP3-455H14.1, PGBD1,
CYP51A1, TAS2R31, COPB1, BTBD10, NUTF2P2, KNSTRN, SQLE, RP11-570J4.2, SUCLA2, ENOPH1, EIF2S1, RP11-379F4.1, OR11N1P, COMT, RP11-480O10.2, MSMO1, KRTAP8-1, UQCRC2P1, MFAP3, RP11-544M22.13, EXD2, RP5-1053E7.3, TMED3, AC098831.4, AIMP2,
AK4P5, OTUD6B, NRAS, RP11-529K1.3, FGFR3P5, DPH3, BCRP6, CNOT4P1, CUL2, RP11-384B12.2, SARS1, SEC23A, LGALS1, VANGL1, EIF4A1P9, TXNP6, MBLAC2, BCL2L2-PABPN1, RARS1, IARS2, SEC13, RPP40, SMARCAD1, MTND3P6, GBE1,
IARS1, ZUP1, UBA6, SKIC8, ZNF735, CDK7, AMD1P2, NCOR1P3, PIMREG, YY2, PSMG1, OR2A3P, ZNF132, IPO8P1, RP1-128O3.6, ATPSCKMT, RALB, MORN2, RPL30P2, TRIP13, PPIL1, IPMKP1, PIGN, ZNF602P, CYP1A1,
SAXO2, WASHC5, IMPA1, RCHY1, OR8D4, RECQL, AC008065.1, FAR2, TM6SF1, MARCHF3, DLAT, PPIAP26, RASSF8, ST13P10, ABCE1, FASTKD2, THAP10, BTF3L4P2, NEK4P3, KIFBP, RP11-512M8.5, PARPBP, RP11-158I3.1, TMEM184C, ADSS2,
CLP1, CENPI, DUSP21, LSM11, GTF2H1, SRP54, TMSB15B, LSM12P1, ULBP3, SHPK, LMAN2L, DYRK3, LARP4, RPL12P29, MAIP1, SHLD3, RP11-566F5.2, KRT8P1, RP11-244K5.6, ZMYM1, TARS1, ENKUR, MTCH2, RP11-956J14.2, SNRPEP3,
SLC25A6P4, AL022067.1, RP11-111K18.1, BNIP2, GAPDHP65, RPL23AP90, RP11-446P9.1, RP11-603J24.7, CYP2C59P, RPSAP66, GNPDA2, CISD1, PPAT, RP11-745A24.2, RAN, SLC35G1, TSPAN15, IRAK2, CYB5B, PRKAG1, IGLV5-52, ACTG1P1, GNAI3, CTA-440B3.1, PSMD14,
UBE2F-SCLY, PSMC1P9, ATP5F1AP7, RPL23AP71, NDUFB4P1, RP11-302F12.2, TMEM237, SLC38A2, SH3TC2, ALDOAP2, FKBP1B, RAB11A, RP11-555H23.1, GTF2H3, RAB6A, GSKIP, POLR3F, PCDHGB4, SEPTIN2, GFM2, RP11-52M17.1, ZSWIM3, GRPEL1, RP11-516A11.1, AL135791.1,
ACTG1P13, AC068137.13, RP11-369G6.2, GAPDHP60, CCT5, TIGD2, XRCC5, DHCR7, BMX, UNC45A, SEPTIN11, RP11-313I2.10, RPL5P18, LARS2, HSPA9P1, SNRK, FZD6, CLCN3, TMOD3, RTCB, LAMTOR3, TXLNA, PGBD4P2, RP11-322E11.1, OR7E36P,
CCDC126, ST6GALNAC3, C8orf88, RP11-382A20.3, RP11-51F16.9, GLO1, SNRNP40, POP1, ZBED8, ZNF730, LL22NC03-22A12.12, RP3-486I3.4, GALNT4, ZWILCH, RRN3, VSIG10, RTCA, XRCC6P1, C16orf78, TWF1, MLNR, MRPL19, LRRC42, USP13, FAM32A
